Organism: Homo sapiens
Source: GenCC gene-disease validity submissions

Genes (1):
- SMCHD1 (structural maintenance of chromosomes flexible hinge domain containing 1): supportive (autosomal dominant, Orphanet) PMID:28067909 PMID:28067911

Disease: hyposmia-nasal and ocular hypoplasia-hypogonadotropic hypogonadism syndrome
Identifier: MONDO:0016393
